Category: Cell cycle: cyclin
Species: Caenorhabditis elegans
Database: WormCat

Genes (11):
cyl-1 cyy-1 cyb-1 R02F2.1 cyb-2.2 cyb-2.1 cye-1 cyd-1 cya-1 cyb-3 cya-2
